ZNF20 (zinc finger protein 20)
Homo sapiens, ChEA3 tissue library, liver

Content: genes co-expressed with the factor in samples of this tissue

Co-expressed genes (300):
ZNF669, ZNF440, ZNF738, PCDHA9, ZNF75BP, ZNF426, RGS17P1, FBXL2, AC002542.2, ZNF100, ZNF724, ZNF551, IFT57, ZRSR2, ZNF431, EIF4E, MORN3, SLU7, LINC02210, LEKR1, ZNF70, ATP5PBP1, RP11-586D19.1, TRIM59, COX6B1P3,
GSTCD, OR5P2, DNTTIP2, ZNF26, MKRN2OS, STPG1, RP11-262M14.2, MRPL57P7, CH17-140K24.5, ZNF268, KB-1183D5.16, SHCBP1L, COL11A2P1, FABP2, EID2B, AKIRIN1P2, RPGRIP1L, ZNF850, MIX23P1, RP11-648O15.1, GNL3LP1, ZNF101, C4orf51, TPTE2P2, POFUT3,
RPSAP16, ZNF772, RP11-509P12.1, RPS23P3, RP11-98L5.5, ASZ1, RP11-532F6.2, FNBP1P1, ZNF8, GRAMD4P3, AMER3, FAM217B, METTL2B, ADGRF3, HMGB3P17, GDPD1, KB-1592A4.16, MRPS23, CBLIF, ZNF285CP, PLEKHG7, ZNF681, OR8D4, KHDC1, RP11-480O10.2,
SLC39A10, OR4F28P, DDX50P1, OR6A2, RPSAP36, HAUS3, ZNF708, PANO1, ENPP7P6, ADH5P2, PDZD7, PCDHA5, ZNF547, LRRTM4, POMK, CDC42EP3P1, NUDT19P5, PARD6B, OR7E24, AC006026.9, OTUD3, SAG, ZNF793, GTPBP8, RP11-221H10.2,
STAG2, PIAS2, KCNJ13, LSM6, FERRY3, SMAD2, MRPL9P1, OR7E55P, NPFFR1, H4C16, ZNF506, ZNF620, ZNF639, PMS2P2, MTCO1P28, RP11-730A19.5, RAMAC, KCNE4, DRAXIN, ZNF250, ANGPTL5, RBM22P2, NPAP1P2, ORC4, FZD3,
AC010287.1, METTL9, TRIM13, ZNF713, ZNF766, ZNF714, FAM227A, RBFOX3, SUV39H2, RP1-97D16.1, C4orf36, ZNF14, ZNF333, CNR2, DCAF16, KPNA5, NPM1P13, SLC52A1, ZNF43, ZUP1, ZSCAN25, NAA15, CDKAL1, ZNF627, RASEF,
ZNF527, NPEPPS, GNAI3, ZNF586, AVL9, ZNF430, ZNF283, SRMP2, PSPN, C2orf81, BCAS4, ZNF215, LRBA, DNAJC28, DCLRE1C, ZNF280B, TEX10, RP11-483G21.3, AC016712.1, ASTN2, MS4A5, LETM2, G2E3, ZNF347, SLC35E3,
ZNF320, RP11-597D13.7, PRELID2, RP11-451H23.1, AC159540.14, RP11-345J4.5, ZNF382, ZNF492, AFG2A, ATP7A, PANK2, HNRNPC, RP11-531F16.3, POLR2B, ELOCP31, NANOG, ZNF490, ZNF556, RPL32P26, SLC25A48, MED6, ZNF737, PABIR3, ZBTB8B, CEP97,
ZBTB8A, SCRG1, DR1, TOX4, DDX52, MAB21L1, RP11-10L12.2, CHST6, ZNF554, SRFBP1, CH17-125A10.1, ARIH2OS, HSPA8P16, COA1, RP11-124D2.7, GRIA4, MAPKAPK5, METTL8, SLC26A4, OR4A14P, AP4S1, PDCL, SNRPD1, PGAM1P7, ODF2L,
ZNF665, ZNF69, ARID2, SLC22A13, RP11-112L18.1, CACNA1D, ZNF143, ZNF473, PRELID1P3, AC018463.4, TATDN2P2, ZFP82, BNIP3P28, PAFAH1B2, RAD51AP1, RP11-157K17.5, EIF4A1, CEP83, RAD51D, SPINK9, SMU1, SBNO1, ZNF829, TBP, SANBR,
RNFT2, MRPL42, MTF2, NEDD4, PPIP5K2, NOL9, RP11-5N19.3, RNASEH2B, C3orf52, C9orf85, ELOCP33, CEP152, SLC36A2, SUZ12P1, RPP30, AC026348.1, RPS6KA5, GINS4, SMG8, PRKG2, TXNP6, ZNF567, SFI1, KMT2C, SERAC1,
RP5-1000K24.2, ZNF791, VPS13B, CACNA1A, ICA1L, EIF3M, ZNF225, WDR31, CYSLTR1, TBC1D8B, RCN2, IFNA20P, SRSF3, ALMS1, RP11-493G17.4, CHIAP3, ZNF625, SOX3, RNASEH1, AC003002.6, UBXN2A, LA16C-431H6.6, NIPSNAP2, GDAP2, TIPIN
